# cartilage development

Organism: Homo sapiens
Source: Harmonizome dataset GO Biological Process Annotations 2025
Set type: biological process
Association: gene-biological process associations from curated gene annotations
Measurement: association by literature curation

The process whose specific outcome is the progression of a cartilage element over time, from its formation to the mature structure. Cartilage elements are skeletal elements that consist of connective tissue dominated by extracellular matrix containing collagen type II and large amounts of proteoglycan, particularly chondroitin sulfate. (Gene Ontology, GO_0051216)

Genes (58):
ITGB8 SPAM1 GPLD1 OSR2 TRIP11 OSR1 COL2A1 FGF4 HYAL3 SLC39A14 HOXD3 IL17F HOXA11 SOX6 DDRGK1 BMP2 WNT2B RUNX1 GDF5 NFIB HES5 SOX5 SNORC OGN BMP4
ZBTB16 AMELX WNT7A GHRL CD44 CCN3 ATP7A TGFB1 CHI3L1 IHH GDF2 NFATC2 TRPV4 EPYC SCX RUNX3 MEF2C RUNX2 HMGA2 CREB3L2 SOX9 WNT10B OPTC PKD1 HYAL2
SNX19 SULF2 FGFR3 WNT5B SLC26A2 FGF13 COL11A2 SULF1

Link: http://amigo.geneontology.org/amigo/term/GO:0051216
